Organism: Drosophila melanogaster
Source: Alliance of Genome Resources disease annotations
Evidence codes: IEA electronic annotation

Associated genes (2):
- Dpp10 (Dipeptidyl peptidase 10): implicated via orthology, IEA based on DPP6 (Hsa)
- CG45002 (uncharacterized protein): implicated via orthology, IEA based on DPP6 (Hsa)

Disease: autosomal dominant intellectual developmental disorder 33
An autosomal dominant intellectual developmental disorder that has material basis in an autosomal dominant mutation of the DPP6 gene on chromosome 7q36.2.
Identifier: DOID:0070063
Synonyms: autosomal dominant intellectual disability 33; autosomal dominant mental retardation 33; autosomal dominant non-syndromic intellectual disability 33; MRD33
Parent terms: is a autosomal dominant intellectual developmental disorder
